# brahma complex (GO:0035060)

Organism: Drosophila melanogaster
Source: FlyEnrichr library GO Cellular Component 2018
Set type: genes annotated to a Gene Ontology cellular component

Genes (12):
- Act42A (Actin 42A)
- Act5C (Actin 5C)
- Bap111 (Brahma associated protein 111kD)
- Bap170 (Brahma associated protein 170kD)
- Bap55 (Brahma associated protein 55kD)
- Bap60 (Brahma associated protein 60kD)
- brm (brahma)
- mor (moira)
- osa (osa)
- polybromo (polybromo)
- pont (pontin)
- Snr1 (Snf5-related 1)
